Gene list: PMC9301135-DataSheet1.xlsx-down Matrisome Genes TF pert-Downregulated Matrisome Genes After TF Pertrubation
Species: Homo sapiens
Database: Enrichr library Rummagene signatures
Study: PMC9301135
Set type: gene sets mined from supplementary tables of open-access papers
Resource: https://rummagene.com/

Labelled down (16):
ADAM23, ADAMTS18, ANGPT1, CCN2, COL19A1, COMP, CST9, CST9L, CST9LP1, DMP1, IL17A, MMP10, RSPO3, SERPIND1, SERPINI1, TNFSF11
